Positive Regulation of Organelle Organization (GO:0010638)
Homo sapiens, Enrichr library GO Biological Process 2026

Set type: genes annotated to a Gene Ontology biological process
Resource: http://www.geneontology.org/

Genes (79):
ADCK1, ADRB2, ANXA1, ANXA2, AURKA, BAD, BAK1, BAX, BBC3, BCL2L11, BID, BIK, BMF, BNIP3, BOK, C2CD5, CALCOCO2, CASP1, DCN, DDHD1, DNM1L, DOC2B, ELAPOR1, FAM162A, FYCO1,
GPER1, GSK3A, GSK3B, GZMK, HIP1R, HRK, IRGM, KATNBL1, KDR, LIG4, LNPK, LRRK2, MARCHF5, MCU, MFF, MICU1, MIEF1, MIEF2, MLLT11, MMP9, MOAP1, MSTO1, MUL1, P2RX7, PFDN2,
PGAM5, PINK1, PLA2G5, PLAUR, PLD6, PLXNA3, PMAIP1, PRKN, PYCARD, RAB3GAP1, RAB3GAP2, RALA, RALBP1, SHCBP1L, SIVA1, SMCR8, SORBS3, SPIRE1, STX18, SYNJ1, SYT3, SYT9, TNFSF10, TOM1, TP53,
UVRAG, VPS35, YME1L1, ZNF205
